Disease: molybdenum cofactor deficiency type A
Species: Homo sapiens
Database: Alliance of Genome Resources disease annotations
Description: A molybdenum cofactor deficiency that has material basis in homozygous or compound heterozygous mutation in the MOCS1 gene on chromosome 6p21.
Identifier: DOID:0111164
Synonyms: combined deficiency of sulfite oxidase, xanthine dehydrogenase and aldehyde oxidase type A; MOCODA; MOCOD type A; molybdenum cofactor deficiency, complementation group A; SULFITE OXIDASE DEFICIENCY DUE TO MOLYBDENUM COFACTOR DEFICIENCY TYPE A
Parent terms: is a molybdenum cofactor deficiency
Evidence codes: IAGP association of genotype and phenotype; IEA electronic annotation

Associated genes (1):
- MOCS1 (molybdenum cofactor synthesis 1): implicated via orthology, IEA based on Mocs1 (Mmu) | implicated, IAGP PMID:12754701; IAGP PMID:9731530; IAGP PMID:9921896; 1 more
